negative regulation of sodium ion transport
Mus musculus, Gene Ontology annotations

Any process that decreases the frequency, rate or extent of the directed movement of sodium ions (Na+) into, out of or within a cell, or between cells, by means of some agent such as a transporter or pore.

Identifier: GO:0010766
Parent terms: is a regulation of sodium ion transport; is a negative regulation of monoatomic ion transport
Regulates: negatively regulates sodium ion transport
Child terms with annotated genes: negative regulation of sodium ion transmembrane transport (9)
Aspect: biological process
Evidence codes: IBA biological aspect of ancestor; IDA direct assay; IEA electronic annotation; IGI genetic interaction; IMP mutant phenotype; ISO sequence orthology; ISS sequence or structural similarity

Genes annotated directly (8):
- Nedd4 (neural precursor cell expressed, developmentally down-regulated 4): acts upstream of or within, IDA (negatively regulates sodium ion transport) PMID:10212229 | involved in, IEA; ISO
- Nedd4l (neural precursor cell expressed, developmentally down-regulated gene 4-like): acts upstream of or within, IDA PMID:11149908; IDA PMID:17715136; IMP (negatively regulates sodium ion transport) PMID:18524855; IMP (negatively regulates sodium ion transport) PMID:21300902; 1 more | involved in, IEA
- Nherf1 (NHERF family PDZ scaffold protein 1): acts upstream of or within, IMP (negatively regulates sodium ion transport) PMID:12586353; IMP (occurs in epithelial cell of proximal tubule; occurs in renal tubule) PMID:12586353
- Serpine2 (serine (or cysteine) peptidase inhibitor, clade E, member 2): acts upstream of or within, IGI with Scnn1a PMID:16941024; IGI with Scnn1g PMID:16941024; IGI with Scnn1b PMID:16941024; IMP PMID:16941024
- Wnk1 (WNK lysine deficient protein kinase 1): involved in, IBA; ISO; ISS
- Wnk2 (WNK lysine deficient protein kinase 2): involved in, IBA
- Wnk3 (WNK lysine deficient protein kinase 3): involved in, IBA
- Wnk4 (WNK lysine deficient protein kinase 4): involved in, ISS; IBA; ISO; IEA

Further genes annotated to more specific terms (8):
Agrn, Camk2d, Drd3, Fgf12, Pcsk9, Osr1, Stk39, Commd1
